peptide amidation
Gallus gallus, Gene Ontology annotations

The posttranslational conversion of C-terminal glycine-extended peptides to C-terminal alpha-amidated peptides. Occurs to over half of all peptide hormones to give bioactive peptides. This is a two step process catalyzed by a peptidyl-glycine alpha-hydroxylating monooxygenase and a peptidyl-alpha-hydroxyglycine alpha-amidating lyase. In some organisms, this process is catalyzed by two separate enzymes, whereas in higher organisms, one polypeptide catalyzes both reactions.

Identifier: GO:0001519
Parent terms: is a peptide modification
Aspect: biological process
Evidence codes: IEA electronic annotation

Genes annotated directly (1):
- PAM (peptidylglycine alpha-amidating monooxygenase): involved in, IEA
